Input Gene List from ESCAPE, dataset: 8llzm
Homo sapiens, Enrichr library Enrichr Users Contributed Lists 2020

Set type: gene lists contributed by users
Resource: https://maayanlab.cloud/Enrichr

Genes (68):
IFITM2, OSMR, GYPB, SULT1A2, NR4A3, IFIT1, PLIN4, GYPE, FOS, GBP3, FBLN5, A2M, RSAD2, FCGR2C, HIF3A, SLC2A1, USP41P, SULT1A3, FCGR2B, RBM3, PAQR5, USP18, ADM, CDKN1A, SULT1A1,
NPY, LCN2, CH25H, IFIT3, AGRP, VWF, IGFBP7, FKBP5, IFIT1B, IL2RG, IL1R1, GYPA, SLC4A1, ZBTB16, SULT1A4, PGLYRP1, UBE2L6, LRG1, TGM2, GBP2, PNPLA7, ANKRD37, MAP3K6, TXNIP, ALAS2,
EGR1, APOC1, GBP1, ACER2, PHYHD1, DDIT4L, ISG20, IFITM3, NR4A1, CXCL10, FCGR2A, GHRH, CCL5, XDH, WFDC1, FN1, CXCL9, MERTK
